Organism: Gallus gallus
Source: Gene Ontology annotations
Aspect: molecular function
Evidence codes: IEA electronic annotation; ISS sequence or structural similarity

Genes annotated directly (3):
- PRDX1: enables, IEA; ISS
- PRDX3: enables, IEA
- PRDX4: enables, IEA

GO term: thioredoxin-dependent peroxiredoxin activity
Catalysis of the reaction: [thioredoxin]-dithiol + a hydroperoxide = [thioredoxin]-disulfide + an alcohol + H2O.
Identifier: GO:0140824
Parent terms: is a peroxiredoxin activity
Child terms with annotated genes: thioredoxin peroxidase activity (2)
